tail vein
Mus musculus, Alliance of Genome Resources curated wild-type expression

Identifier: EMAPA:37761
Parent terms: is a tail blood vessel
Aspect: anatomical structure

Genes expressed here (1):
- Dip2a (disco interacting protein 2 homolog A): (TS28, knock-in reporter) PMID:26605542
